# decreased total retina thickness

Organism: Mus musculus
Source: Mouse Genome Informatics, Mammalian Phenotype annotations of single-gene genotypes

decreased width of the retina through the center plane

Genes whose perturbation gives this phenotype (198):
- Ccdc181: Ccdc181<tm1b(EUCOMM)Hmgu>/Ccdc181<tm1b(EUCOMM)Hmgu>
- Sun1: Sun1<tm1b(EUCOMM)Wtsi>/Sun1<tm1b(EUCOMM)Wtsi>
- Pitx2: Pitx2<egl1>/Pitx2<egl1>
- Brd4: Brd4<tm1b(EUCOMM)Wtsi>/Brd4<+>
- Parp1: Parp1<tm1b(EUCOMM)Hmgu>/Parp1<tm1b(EUCOMM)Hmgu>
- Nup62: Nup62<tm1b(KOMP)Wtsi>/Nup62<+>
- Cngb1 (cyclic nucleotide gated channel beta 1): Cngb1<m1Btlr>/Cngb1<m1Btlr>
- Med25: Med25<tm1b(KOMP)Wtsi>/Med25<+>
- Igfbp3: Igfbp3<tm1Jep>/Igfbp3<tm1Jep> PMID:31526985
- Hmmr (hyaluronan mediated motility receptor (RHAMM)): Hmmr<tm1b(EUCOMM)Hmgu>/Hmmr<tm1b(EUCOMM)Hmgu>
- Mmp11: Mmp11<tm1b(EUCOMM)Hmgu>/Mmp11<tm1b(EUCOMM)Hmgu>
- Tatdn2: Tatdn2<tm1b(EUCOMM)Hmgu>/Tatdn2<+>
- Abitram: Abitram<tm1b(EUCOMM)Wtsi>/Abitram<tm1b(EUCOMM)Wtsi>
- Atoh7: Atoh7<tm1Gla>/Atoh7<tm1Gla> PMID:11493566; Atoh7<tm2Gan>/Atoh7<tm2Gan> PMID:11156601; Atoh7<tm1.1(Ascl1)Nlbr>/Atoh7<tm1.1(Ascl1)Nlbr> PMID:23481413
- Tnks: Tnks<em1(IMPC)Hmgu>/Tnks<em1(IMPC)Hmgu>
- Klk5: Klk5<tm2b(KOMP)Wtsi>/Klk5<tm2b(KOMP)Wtsi>
- Impdh1: Impdh1<m1Btlr>/Impdh1<m1Btlr>
- Kcnv2 (potassium channel, subfamily V, member 2): Kcnv2<tm1.2(KOMP)Wtsi>/Kcnv2<tm1.2(KOMP)Wtsi> PMID:30820446
- App: App<tm1b(KOMP)Wtsi>/App<+>
- Bcl7b: Bcl7b<tm1b(EUCOMM)Wtsi>/Bcl7b<tm1b(EUCOMM)Wtsi>
- Nr1d1: Nr1d1<tm1(KOMP)Vlcg>/Nr1d1<tm1(KOMP)Vlcg>
- Csk: Csk<tm2b(EUCOMM)Hmgu>/Csk<+>
- Rnft2: Rnft2<tm1b(EUCOMM)Hmgu>/Rnft2<tm1b(EUCOMM)Hmgu>
- Ccdc125 (coiled-coil domain containing 125): Ccdc125<em1(IMPC)Hmgu>/Ccdc125<em1(IMPC)Hmgu>
- Ccnd1: Ccnd1<tm1Dsn>/Ccnd1<tm1Dsn> PMID:12756179
- Gkap1: Gkap1<tm2b(EUCOMM)Hmgu>/Gkap1<tm2b(EUCOMM)Hmgu>
- Ywhab: Ywhab<tm1b(EUCOMM)Hmgu>/Ywhab<tm1b(EUCOMM)Hmgu>
- Kcnb1: Kcnb1<tm1Dgen>/Kcnb1<tm1Dgen> PMID:30820446
- Ccnt2 (cyclin T2): Ccnt2<tm1b(EUCOMM)Wtsi>/Ccnt2<+>
- Nmnat1: Nmnat1<tvrm113>/Nmnat1<tvrm113> PMID:27207593; Nmnat1<imh>/Nmnat1<imh> PMID:27207593
- Unc119: Unc119<tm1Gina>/Unc119<tm1Gina> PMID:17174953
- Aph1a: Aph1a<tm1b(KOMP)Mbp>/Aph1a<+>
- Mogat1: Mogat1<em1(IMPC)Hmgu>/Mogat1<em1(IMPC)Hmgu>
- Ube3c (ubiquitin protein ligase E3C): Ube3c<tm1b(EUCOMM)Hmgu>/Ube3c<tm1b(EUCOMM)Hmgu>
- Optn: Optn<em1Hyua>/Optn<em1Hyua> PMID:35436991
- Sdc2: Sdc2<tm1b(KOMP)Wtsi>/Sdc2<tm1b(KOMP)Wtsi>
- Wrnip1: Wrnip1<tm1b(EUCOMM)Wtsi>/Wrnip1<tm1b(EUCOMM)Wtsi>
- Rnf38: Rnf38<tm1b(KOMP)Wtsi>/Rnf38<+>
- Timp2: Timp2<em1(IMPC)Hmgu>/Timp2<em1(IMPC)Hmgu>
- Sarnp: Sarnp<tm1b(EUCOMM)Hmgu>/Sarnp<+>
- Ftsj1: Ftsj1<tm1b(EUCOMM)Wtsi>/Y; Ftsj1<tm1b(EUCOMM)Wtsi>/Ftsj1<tm1b(EUCOMM)Wtsi>
- Rho: Rho<Tvrm334>/Rho<+> PMID:28859131
- Rspo1: Rspo1<tm2b(KOMP)Wtsi>/Rspo1<tm2b(KOMP)Wtsi>
- Nacc1: Nacc1<em1(IMPC)Hmgu>/Nacc1<em1(IMPC)Hmgu>
- Hrh4: Hrh4<tm1b(EUCOMM)Hmgu>/Hrh4<tm1b(EUCOMM)Hmgu>
- Zfp871: Zfp871<tm1b(EUCOMM)Wtsi>/Zfp871<+>
- Vps37d: Vps37d<tm2b(EUCOMM)Wtsi>/Vps37d<+>
- Bscl2: Bscl2<tm1b(EUCOMM)Hmgu>/Bscl2<tm1b(EUCOMM)Hmgu>
- Chst10 (carbohydrate sulfotransferase 10): Chst10<em1(IMPC)Hmgu>/Chst10<em1(IMPC)Hmgu>
- Ino80d: Ino80d<tm1b(EUCOMM)Wtsi>/Ino80d<+>
- Npepps: Npepps<em1(IMPC)Hmgu>/Npepps<em1(IMPC)Hmgu>
- Iqsec3: Iqsec3<tm3b(KOMP)Wtsi>/Iqsec3<tm3b(KOMP)Wtsi>
- Dyrk1b: Dyrk1b<tm1b(EUCOMM)Wtsi>/Dyrk1b<+>
- Csnk1g2: Csnk1g2<tm1b(EUCOMM)Wtsi>/Csnk1g2<tm1b(EUCOMM)Wtsi>
- Ackr3: Ackr3<tm2b(EUCOMM)Wtsi>/Ackr3<+>
- Ndufa8: Ndufa8<tm1b(EUCOMM)Hmgu>/Ndufa8<+>
- G3bp1: G3bp1<tm1b(KOMP)Wtsi>/G3bp1<tm1b(KOMP)Wtsi>
- Ginm1: Ginm1<tm1b(EUCOMM)Wtsi>/Ginm1<tm1b(EUCOMM)Wtsi>
- Dbnl: Dbnl<tm1b(KOMP)Wtsi>/Dbnl<tm1b(KOMP)Wtsi>
- Wdr81: Wdr81<nur5>/Wdr81<nur5> PMID:23595742
- Gngt2: Gngt2<em1(IMPC)Bay>/Gngt2<em1(IMPC)Bay>
- Prkd3: Prkd3<tm1b(EUCOMM)Wtsi>/Prkd3<+>
- Trib2: Trib2<tm1b(KOMP)Wtsi>/Trib2<tm1b(KOMP)Wtsi>; Trib2<tm1b(KOMP)Wtsi>/Trib2<+>
- Pigq (phosphatidylinositol glycan anchor biosynthesis, class Q): Pigq<tm2b(EUCOMM)Wtsi>/Pigq<+>
- Vsx2: Vsx2<tm1.1Itl>/Vsx2<tm1.1Itl> PMID:23028343; Vsx2<tm1.1Eml>/Vsx2<tm1.1Eml> PMID:23028343; Vsx2<or-J>/Vsx2<or-J> PMID:23028343
- Nek1: Nek1<em1(IMPC)Bay>/Nek1<em1(IMPC)Bay>
- Efcab14: Efcab14<tm1b(KOMP)Wtsi>/Efcab14<tm1b(KOMP)Wtsi>
- Pom121: Pom121<tm1b(EUCOMM)Wtsi>/Pom121<+>
- Zfp445: Zfp445<tm1b(EUCOMM)Hmgu>/Zfp445<+>; Zfp445<tm1b(EUCOMM)Hmgu>/Zfp445<tm1b(EUCOMM)Hmgu>
- Rimoc1: Rimoc1<tm1b(EUCOMM)Wtsi>/Rimoc1<tm1b(EUCOMM)Wtsi>
- Stx1a: Stx1a<tm1b(EUCOMM)Hmgu>/Stx1a<tm1b(EUCOMM)Hmgu>
- Cwc27: Cwc27<em1Bay>/Cwc27<em1Bay> PMID:28285769
- Fscn2: Fscn2<em1Fhan>/Fscn2<em1Fhan> PMID:30082328
- Mtcl2: Mtcl2<em1(IMPC)Bay>/Mtcl2<em1(IMPC)Bay>
- Syne2: Syne2<cpfl8-2J>/Syne2<cpfl8-2J>; Syne2<cpfl8-3J>/Syne2<cpfl8-3J>
- Mtmr12: Mtmr12<tm1b(KOMP)Wtsi>/Mtmr12<tm1b(KOMP)Wtsi>
- Adgrg7: Adgrg7<tm1b(EUCOMM)Hmgu>/Adgrg7<tm1b(EUCOMM)Hmgu>
- Bahd1: Bahd1<tm2b(KOMP)Wtsi>/Bahd1<+>
- Stx5a: Stx5a<tm1b(EUCOMM)Hmgu>/Stx5a<+>
- Mbd5: Mbd5<tm1b(EUCOMM)Wtsi>/Mbd5<+>
- Syngr3 (synaptogyrin 3): Syngr3<em1(IMPC)Bay>/Syngr3<em1(IMPC)Bay>
- Epc2: Epc2<tm1b(EUCOMM)Wtsi>/Epc2<+>
- Cyp4f16: Cyp4f16<tm1b(EUCOMM)Hmgu>/Cyp4f16<tm1b(EUCOMM)Hmgu>
- Lamtor5: Lamtor5<tm1b(EUCOMM)Hmgu>/Lamtor5<+>
- Nudt13: Nudt13<tm2b(EUCOMM)Hmgu>/Nudt13<tm2b(EUCOMM)Hmgu>
- Lct: Lct<tm1b(KOMP)Wtsi>/Lct<tm1b(KOMP)Wtsi>
- Cldn12: Cldn12<tm1.1(KOMP)Vlcg>/Cldn12<tm1.1(KOMP)Vlcg> PMID:31511021
- Rabgap1: Rabgap1<tm1b(EUCOMM)Hmgu>/Rabgap1<tm1b(EUCOMM)Hmgu>
- Slc7a14: Slc7a14<em1Jqu>/Slc7a14<em1Jqu> PMID:24670872; Slc7a14<em1Jin>/Slc7a14<em1Jin> PMID:35394837
- Gins4: Gins4<tm1b(EUCOMM)Hmgu>/Gins4<+>
- Pde4dip (phosphodiesterase 4D interacting protein (myomegalin)): Pde4dip<tm1b(KOMP)Wtsi>/Pde4dip<+>
- Hibadh: Hibadh<tm1b(EUCOMM)Wtsi>/Hibadh<tm1b(EUCOMM)Wtsi>
- Mpp2: Mpp2<tm1b(KOMP)Wtsi>/Mpp2<tm1b(KOMP)Wtsi>
- Atp5mc2: Atp5mc2<tm2b(EUCOMM)Hmgu>/Atp5mc2<+>
- Yipf5: Yipf5<tm1b(EUCOMM)Hmgu>/Yipf5<+>
- Trim59: Trim59<tm1b(EUCOMM)Hmgu>/Trim59<+>
- Cyp4v3: Cyp4v3<em1Xsu>/Cyp4v3<em1Xsu> PMID:35230417
- Ppp2cb: Ppp2cb<tm1b(EUCOMM)Hmgu>/Ppp2cb<+>
- Dcaf7 (DDB1 and CUL4 associated factor 7): Dcaf7<tm1b(EUCOMM)Wtsi>/Dcaf7<+>
- Mapkap1: Mapkap1<tm1a(EUCOMM)Wtsi>/Mapkap1<+>
- Wsb2: Wsb2<tm1b(EUCOMM)Hmgu>/Wsb2<tm1b(EUCOMM)Hmgu>
- Laptm4a: Laptm4a<tm1b(EUCOMM)Hmgu>/Laptm4a<tm1b(EUCOMM)Hmgu>
- Adipor1: Adipor1<tm1b(EUCOMM)Hmgu>/Adipor1<tm1b(EUCOMM)Hmgu>
- Slc6a6: Slc6a6<m1Btlr>/Slc6a6<m1Btlr>
- Lrp5: Lrp5<tm1Dgen>/Lrp5<tm1Dgen> PMID:27524797
- Thra (thyroid hormone receptor alpha): Thra<tm1b(EUCOMM)Wtsi>/Thra<+>
- Rd3: Rd3<em1(IMPC)Bay>/Rd3<em1(IMPC)Bay>
- Zbtb5: Zbtb5<tm2b(EUCOMM)Hmgu>/Zbtb5<tm2b(EUCOMM)Hmgu>
- Rps6kc1: Rps6kc1<tm1b(EUCOMM)Wtsi>/Rps6kc1<tm1b(EUCOMM)Wtsi>
- Ctsh: Ctsh<tm1b(KOMP)Wtsi>/Ctsh<tm1b(KOMP)Wtsi>
- Pde6b: Pde6b<rd1>/Pde6b<rd1> PMID:3417421; Pde6b<rd1>/Pde6b<rd1> PMID:33539865
- Wdr45: Wdr45<em1Wrst>/Wdr45<em1Wrst> PMID:34043061
- Idua: Idua<em1(IMPC)Hmgu>/Idua<em1(IMPC)Hmgu>
- Marcksl1: Marcksl1<tm1Stl>/Marcksl1<tm1Stl> PMID:8700893
- Plscr1 (phospholipid scramblase 1): Plscr1<tm1b(EUCOMM)Hmgu>/Plscr1<tm1b(EUCOMM)Hmgu>
- Ankrd10: Ankrd10<tm2b(EUCOMM)Hmgu>/Ankrd10<+>
- Bmp4: Bmp4<tm1b(EUCOMM)Hmgu>/Bmp4<+>
- Grk1: Grk1<tvrm207>/Grk1<tvrm207> PMID:26427409
- Cep19: Cep19<tm1b(EUCOMM)Hmgu>/Cep19<tm1b(EUCOMM)Hmgu>
- Vldlr: Vldlr<m2Btlr>/Vldlr<m2Btlr>
- Lypla1: Lypla1<tm1b(EUCOMM)Hmgu>/Lypla1<tm1b(EUCOMM)Hmgu>
- Dbn1: Dbn1<tm1b(KOMP)Wtsi>/Dbn1<+>
- Chpf: Chpf<tm1b(EUCOMM)Hmgu>/Chpf<tm1b(EUCOMM)Hmgu>
- Mertk: Mertk<nmf12>/Mertk<nmf12>
- Mapt: Mapt<tm1b(EUCOMM)Hmgu>/Mapt<tm1b(EUCOMM)Hmgu>
- Cyp7b1: Cyp7b1<tm1b(EUCOMM)Wtsi>/Cyp7b1<tm1b(EUCOMM)Wtsi>
- Emg1: Emg1<tm1.1(KOMP)Wtsi>/Emg1<+>
- Irs2: Irs2<tm1Mfw>/Irs2<tm1Mfw> PMID:15689562
- Timm50: Timm50<tm1b(EUCOMM)Wtsi>/Timm50<+>
- Slc44a1: Slc44a1<tm1b(EUCOMM)Hmgu>/Slc44a1<tm1b(EUCOMM)Hmgu>
- Ap4e1: Ap4e1<tm1b(KOMP)Wtsi>/Ap4e1<tm1b(KOMP)Wtsi>
- Sbk1: Sbk1<tm1b(EUCOMM)Wtsi>/Sbk1<+>
- Ap1ar: Ap1ar<tm2b(EUCOMM)Hmgu>/Ap1ar<tm2b(EUCOMM)Hmgu>
- hug: hug/hug PMID:9166582
- nob10: nob10/nob10
- Ca14: Car14<tm1b(EUCOMM)Hmgu>/Car14<tm1b(EUCOMM)Hmgu>
- Aldoa: Aldoa<tm1.1(KOMP)Wtsi>/Aldoa<+>
- Cep250: Cep250<tm1Jzb>/Cep250<tm1Jzb> PMID:30998843
- Ndufs1: Ndufs1<tm1b(EUCOMM)Hmgu>/Ndufs1<+>
- Dusp11: Dusp11<tm1b(EUCOMM)Wtsi>/Dusp11<tm1b(EUCOMM)Wtsi>
- Large2: Large2<em1(IMPC)Bay>/Large2<em1(IMPC)Bay>
- Pkig (protein kinase inhibitor, gamma): Pkig<tm1b(EUCOMM)Hmgu>/Pkig<tm1b(EUCOMM)Hmgu>
- Gnb1: Gnb1<em1(IMPC)Bay>/Gnb1<+>
- Dhx40 (DEAH-box helicase 40): Dhx40<tm1b(KOMP)Wtsi>/Dhx40<tm1b(KOMP)Wtsi>
- Prph2: Prph2<Rd2>/Prph2<Rd2> PMID:7440795; Prph2<em1Sal>/Prph2<+> PMID:37914688; Prph2<em1Sal>/Prph2<em1Sal> PMID:37914688
- D16Ertd472e: D16Ertd472e<tm1b(EUCOMM)Wtsi>/D16Ertd472e<tm1b(EUCOMM)Wtsi>
- Lamb2: Lamb2<tm1Jrs>/Lamb2<tm1Jrs> PMID:10531444
- Mrm2: Mrm2<em1(IMPC)Bay>/Mrm2<+>
- Zscan21: Zscan21<tm2b(EUCOMM)Wtsi>/Zscan21<tm2b(EUCOMM)Wtsi>; Zscan21<tm2b(EUCOMM)Wtsi>/Zscan21<+>
- C1qtnf5: C1qtnf5<tm1.1Itl>/C1qtnf5<+> PMID:21349921
- Zdhhc5: Zdhhc5<tm1e.1(EUCOMM)Hmgu>/Zdhhc5<tm1e.1(EUCOMM)Hmgu>
- Dram2: Dram2<em1Jean>/Dram2<em1Jean> PMID:37691820
- Trim3: Trim3<tm1b(EUCOMM)Hmgu>/Trim3<tm1b(EUCOMM)Hmgu>
- Mccc1: Mccc1<em1(IMPC)Bay>/Mccc1<+>
- Cant1: Cant1<tm1b(EUCOMM)Hmgu>/Cant1<+>
- Mmd: Mmd<em1(IMPC)Hmgu>/Mmd<em1(IMPC)Hmgu>
- Ift56: Ift56<hop>/Ift56<hop> PMID:25340710
- Cstb: Cstb<tm1b(EUCOMM)Wtsi>/Cstb<tm1b(EUCOMM)Wtsi>
- Strn4: Strn4<tm1b(EUCOMM)Hmgu>/Strn4<+>
- Iqce: Iqce<tm1b(EUCOMM)Hmgu>/Iqce<tm1b(EUCOMM)Hmgu>
- Rundc3b: Rundc3b<em1(IMPC)Bay>/Rundc3b<em1(IMPC)Bay>
- Rnf10: Rnf10<tm1b(KOMP)Wtsi>/Rnf10<tm1b(KOMP)Wtsi>; Rnf10<em1(IMPC)Bay>/Rnf10<em1(IMPC)Bay>
- Setx: Setx<tm1b(EUCOMM)Wtsi>/Setx<tm1b(EUCOMM)Wtsi>
- Pdhx: Pdhx<tm1b(EUCOMM)Hmgu>/Pdhx<+>
- Bbs10: Bbs10<tm1.2Vmar>/Bbs10<tm1.2Vmar> PMID:26273430
- Ahsa2: Ahsa2<tm1b(EUCOMM)Wtsi>/Ahsa2<tm1b(EUCOMM)Wtsi>
- Rbp4: Rbp4<tm2Zhel>/Rbp4<tm2Zhel> PMID:26974396
- Rnf44: Rnf44<em1(IMPC)Bay>/Rnf44<em1(IMPC)Bay>
- Zfp580: Zfp580<tm1b(EUCOMM)Hmgu>/Zfp580<tm1b(EUCOMM)Hmgu>
- Ankrd27: Ankrd27<tm1b(EUCOMM)Hmgu>/Ankrd27<tm1b(EUCOMM)Hmgu>
- Prkab1: Prkab1<tm1b(KOMP)Wtsi>/Prkab1<+>; Prkab1<tm1b(KOMP)Wtsi>/Prkab1<tm1b(KOMP)Wtsi>
- Arsg: Arsg<tm1Tdi>/Arsg<tm1Tdi> PMID:26975023
- Taf6: Taf6<tm1b(EUCOMM)Hmgu>/Taf6<+>
- Cfap418: Cfap418<em3Jyang>/Cfap418<em3Jyang> PMID:29440555
- Tlcd3b: Tlcd3b<em1(IMPC)Bay>/Tlcd3b<em1(IMPC)Bay>
- Kansl1l (KAT8 regulatory NSL complex subunit 1-like): Kansl1l<tm1b(EUCOMM)Wtsi>/Kansl1l<tm1b(EUCOMM)Wtsi>
- Tle1: Tle1<em1(IMPC)Hmgu>/Tle1<em1(IMPC)Hmgu>
- Eif4h: Eif4h<tm1b(EUCOMM)Wtsi>/Eif4h<+>
- Irf3: Irf3<tm1Ttg>/Irf3<tm1Ttg> PMID:31281243
- Atp13a4: Atp13a4<em1(IMPC)Bay>/Atp13a4<em1(IMPC)Bay>
- Ptbp2: Ptbp2<em1(IMPC)Hmgu>/Ptbp2<+>
- Tmem106b: Tmem106b<em1(IMPC)Bay>/Tmem106b<em1(IMPC)Bay>
- Epor: Epor<tm1.2Jtp>/Epor<tm1.2Jtp> PMID:32093902
- Prr35: Prr35<tm1b(KOMP)Wtsi>/Prr35<tm1b(KOMP)Wtsi>
- Pgam5: Pgam5<tm1b(EUCOMM)Wtsi>/Pgam5<tm1b(EUCOMM)Wtsi>
- Fscb: Fscb<em1(IMPC)Bay>/Fscb<em1(IMPC)Bay>
- Fastkd2: Fastkd2<tm1b(EUCOMM)Wtsi>/Fastkd2<tm1b(EUCOMM)Wtsi>
- Atxn7l3: Atxn7l3<tm1.1(KOMP)Wtsi>/Atxn7l3<+>
- Nudt5: Nudt5<tm1b(EUCOMM)Hmgu>/Nudt5<tm1b(EUCOMM)Hmgu>
- Ppt1: Ppt1<tm1Hof>/Ppt1<tm1Hof> PMID:31578378
- Sh3pxd2b: Sh3pxd2b<nee>/Sh3pxd2b<nee> PMID:21282566
- Jcad: Jcad<em1(IMPC)Bay>/Jcad<em1(IMPC)Bay>
- Lep: Lep<tm1b(EUCOMM)Hmgu>/Lep<tm1b(EUCOMM)Hmgu>
- Pth1r: Pth1r<tm1a(EUCOMM)Hmgu>/Pth1r<tm1a(EUCOMM)Hmgu>
- Slc25a10: Slc25a10<tm1b(EUCOMM)Wtsi>/Slc25a10<tm1b(EUCOMM)Wtsi>
- Lpcat1: Lpcat1<rd11>/Lpcat1<rd11> PMID:24557352
- Ndufs7: Ndufs7<tm1b(EUCOMM)Hmgu>/Ndufs7<+>
- Ncs1: Ncs1<tm1b(EUCOMM)Hmgu>/Ncs1<tm1b(EUCOMM)Hmgu>

Identifier: MP:0011965
Synonyms: decreased total retinal thickness; reduced total retina thickness; reduced total retinal thickness; retina thinning; retinal thinning; thin retina
Parent terms: is a abnormal total retina thickness
